Transcription factor: AT5G66940 (part 5 of 6)
Species: Arabidopsis thaliana
Database: AGRIS AtRegNet

DAP-seq targets, PMID 27203113, continued:
AT5G35698, AT5G35720, AT5G35732, AT5G35735, AT5G35736, AT5G35753, AT5G35760, AT5G35780, AT5G35796, AT5G35800, AT5G35810, AT5G35830, AT5G35860, AT5G35880, AT5G35910, AT5G35912, AT5G35914, AT5G35923, AT5G35926, AT5G35930, AT5G35932, AT5G35935, AT5G35945, AT5G35950, AT5G35960,
AT5G35965, AT5G35970, AT5G35995, AT5G36001, AT5G36015, AT5G36080, AT5G36090, AT5G36160, AT5G36190, AT5G36200, AT5G36223, AT5G36226, AT5G36240, AT5G36260, AT5G36270, AT5G36275, AT5G36290, AT5G36296, AT5G36297, AT5G36300, AT5G36903, AT5G36925, AT5G36930, AT5G36935, AT5G36937,
AT5G36960, AT5G36990, AT5G37000, AT5G37017, AT5G37070, AT5G37072, AT5G37080, AT5G37130, AT5G37140, AT5G37160, AT5G37175, AT5G37220, AT5G37230, AT5G37240, AT5G37250, AT5G37270, AT5G37310, AT5G37330, AT5G37351, AT5G37360, AT5G37380, AT5G37440, AT5G37445, AT5G37470, AT5G37476,
AT5G37478, AT5G37480, AT5G37520, AT5G37530, AT5G37540, AT5G37560, AT5G37570, AT5G37590, AT5G37710, AT5G37730, AT5G37732, AT5G37740, AT5G37790, AT5G37795, AT5G37840, AT5G37860, AT5G37870, AT5G37875, AT5G37880, AT5G37890, AT5G37900, AT5G37930, AT5G37940, AT5G37950, AT5G37960,
AT5G37970, AT5G38000, AT5G38005, AT5G38010, AT5G38020, AT5G38035, AT5G38037, AT5G38070, AT5G38080, AT5G38096, AT5G38100, AT5G38155, AT5G38170, AT5G38192, AT5G38195, AT5G38200, AT5G38210, AT5G38212, AT5G38220, AT5G38230, AT5G38260, AT5G38270, AT5G38275, AT5G38300, AT5G38310,
AT5G38320, AT5G38340, AT5G38370, AT5G38386, AT5G38393, AT5G38437, AT5G38440, AT5G38460, AT5G38510, AT5G38540, AT5G38550, AT5G38570, AT5G38650, AT5G38690, AT5G38720, AT5G38760, AT5G38780, AT5G38790, AT5G38820, AT5G38840, AT5G38910, AT5G38960, AT5G38975, AT5G38980, AT5G39090,
AT5G39205, AT5G39230, AT5G39240, AT5G39245, AT5G39250, AT5G39330, AT5G39380, AT5G39410, AT5G39430, AT5G39450, AT5G39471, AT5G39473, AT5G39480, AT5G39490, AT5G39520, AT5G39532, AT5G39540, AT5G39581, AT5G39600, AT5G39770, AT5G39785, AT5G39850, AT5G39865, AT5G39870, AT5G39880,
AT5G39980, AT5G39995, AT5G40000, AT5G40020, AT5G40040, AT5G40060, AT5G40130, AT5G40140, AT5G40150, AT5G40155, AT5G40250, AT5G40270, AT5G40290, AT5G40300, AT5G40310, AT5G40316, AT5G40348, AT5G40450, AT5G40460, AT5G40470, AT5G40490, AT5G40530, AT5G40540, AT5G40545, AT5G40595,
AT5G40600, AT5G40620, AT5G40630, AT5G40640, AT5G40690, AT5G40700, AT5G40710, AT5G40720, AT5G40750, AT5G40800, AT5G40810, AT5G40830, AT5G40860, AT5G40910, AT5G40920, AT5G40960, AT5G40970, AT5G40980, AT5G41030, AT5G41050, AT5G41060, AT5G41100, AT5G41110, AT5G41120, AT5G41130,
AT5G41140, AT5G41180, AT5G41190, AT5G41310, AT5G41350, AT5G41380, AT5G41400, AT5G41420, AT5G41440, AT5G41450, AT5G41470, AT5G41500, AT5G41540, AT5G41550, AT5G41580, AT5G41605, AT5G41612, AT5G41620, AT5G41640, AT5G41685, AT5G41690, AT5G41710, AT5G41720, AT5G41740, AT5G41750,
AT5G41755, AT5G41760, AT5G41761, AT5G41765, AT5G41780, AT5G41800, AT5G41810, AT5G41908, AT5G41920, AT5G41940, AT5G41960, AT5G41970, AT5G41980, AT5G42053, AT5G42146, AT5G42170, AT5G42200, AT5G42210, AT5G42223, AT5G42232, AT5G42235, AT5G42265, AT5G42280, AT5G42323, AT5G42350,
AT5G42360, AT5G42370, AT5G42405, AT5G42420, AT5G42430, AT5G42460, AT5G42560, AT5G42570, AT5G42610, AT5G42620, AT5G42635, AT5G42640, AT5G42645, AT5G42655, AT5G42660, AT5G42670, AT5G42677, AT5G42680, AT5G42690, AT5G42720, AT5G42730, AT5G42760, AT5G42770, AT5G42825, AT5G42860,
AT5G42895, AT5G42905, AT5G42930, AT5G42940, AT5G42950, AT5G42965, AT5G43000, AT5G43066, AT5G43150, AT5G43180, AT5G43190, AT5G43196, AT5G43200, AT5G43210, AT5G43240, AT5G43390, AT5G43401, AT5G43403, AT5G43410, AT5G43420, AT5G43455, AT5G43535, AT5G43550, AT5G43620, AT5G43680,
AT5G43720, AT5G43740, AT5G43745, AT5G43755, AT5G43790, AT5G43800, AT5G43830, AT5G43870, AT5G43910, AT5G43960, AT5G44005, AT5G44040, AT5G44060, AT5G44065, AT5G44080, AT5G44090, AT5G44150, AT5G44170, AT5G44220, AT5G44260, AT5G44300, AT5G44306, AT5G44320, AT5G44350, AT5G44360,
AT5G44400, AT5G44416, AT5G44418, AT5G44440, AT5G44470, AT5G44495, AT5G44520, AT5G44530, AT5G44550, AT5G44565, AT5G44568, AT5G44570, AT5G44572, AT5G44574, AT5G44578, AT5G44580, AT5G44582, AT5G44585, AT5G44630, AT5G44660, AT5G44680, AT5G44705, AT5G44720, AT5G44730, AT5G44760,
AT5G44770, AT5G44820, AT5G44910, AT5G44940, AT5G45000, AT5G45030, AT5G45060, AT5G45095, AT5G45113, AT5G45170, AT5G45190, AT5G45200, AT5G45210, AT5G45220, AT5G45230, AT5G45240, AT5G45275, AT5G45276, AT5G45280, AT5G45310, AT5G45320, AT5G45350, AT5G45428, AT5G45440, AT5G45470,
AT5G45480, AT5G45540, AT5G45560, AT5G45570, AT5G45590, AT5G45620, AT5G45630, AT5G45690, AT5G45720, AT5G45745, AT5G45760, AT5G45790, AT5G45920, AT5G45950, AT5G45960, AT5G45973, AT5G46000, AT5G46010, AT5G46013, AT5G46030, AT5G46040, AT5G46080, AT5G46120, AT5G46140, AT5G46150,
AT5G46160, AT5G46170, AT5G46190, AT5G46200, AT5G46220, AT5G46270, AT5G46295, AT5G46300, AT5G46320, AT5G46430, AT5G46500, AT5G46530, AT5G46550, AT5G46580, AT5G46595, AT5G46610, AT5G46620, AT5G46645, AT5G46660, AT5G46710, AT5G46730, AT5G46770, AT5G46780, AT5G46820, AT5G46850,
AT5G46871, AT5G46874, AT5G46890, AT5G46900, AT5G46915, AT5G46970, AT5G46980, AT5G47020, AT5G47050, AT5G47060, AT5G47070, AT5G47130, AT5G47150, AT5G47160, AT5G47170, AT5G47180, AT5G47250, AT5G47400, AT5G47430, AT5G47490, AT5G47510, AT5G47540, AT5G47550, AT5G47610, AT5G47620,
AT5G47660, AT5G47700, AT5G47710, AT5G47730, AT5G47740, AT5G47790, AT5G47800, AT5G47818, AT5G47830, AT5G47860, AT5G47900, AT5G47928, AT5G47940, AT5G47950, AT5G47970, AT5G47980, AT5G48020, AT5G48060, AT5G48110, AT5G48140, AT5G48175, AT5G48200, AT5G48205, AT5G48220, AT5G48290,
AT5G48360, AT5G48370, AT5G48385, AT5G48460, AT5G48465, AT5G48490, AT5G48500, AT5G48510, AT5G48515, AT5G48560, AT5G48575, AT5G48595, AT5G48605, AT5G48610, AT5G48630, AT5G48650, AT5G48660, AT5G48675, AT5G48680, AT5G48710, AT5G48750, AT5G48790, AT5G48800, AT5G48860, AT5G48900,
AT5G48970, AT5G48980, AT5G49015, AT5G49090, AT5G49100, AT5G49110, AT5G49120, AT5G49140, AT5G49170, AT5G49215, AT5G49250, AT5G49260, AT5G49280, AT5G49320, AT5G49350, AT5G49370, AT5G49410, AT5G49430, AT5G49440, AT5G49465, AT5G49470, AT5G49525, AT5G49530, AT5G49540, AT5G49610,
AT5G49640, AT5G49665, AT5G49680, AT5G49690, AT5G49700, AT5G49800, AT5G49840, AT5G49850, AT5G49860, AT5G49870, AT5G49900, AT5G49920, AT5G49950, AT5G49960, AT5G49990, AT5G50000, AT5G50010, AT5G50011, AT5G50012, AT5G50020, AT5G50040, AT5G50050, AT5G50070, AT5G50090, AT5G50100,
AT5G50115, AT5G50120, AT5G50130, AT5G50150, AT5G50180, AT5G50190, AT5G50220, AT5G50290, AT5G50310, AT5G50315, AT5G50340, AT5G50350, AT5G50410, AT5G50420, AT5G50460, AT5G50780, AT5G50801, AT5G50805, AT5G50860, AT5G50900, AT5G50915, AT5G50990, AT5G51055, AT5G51110, AT5G51150,
AT5G51190, AT5G51195, AT5G51250, AT5G51260, AT5G51270, AT5G51300, AT5G51320, AT5G51340, AT5G51360, AT5G51410, AT5G51470, AT5G51490, AT5G51510, AT5G51560, AT5G51570, AT5G51590, AT5G51650, AT5G51670, AT5G51680, AT5G51770, AT5G51790, AT5G51795, AT5G51800, AT5G51812, AT5G51880,
AT5G51920, AT5G51930, AT5G52020, AT5G52050, AT5G52055, AT5G52070, AT5G52160, AT5G52280, AT5G52390, AT5G52430, AT5G52530, AT5G52547, AT5G52650, AT5G52660, AT5G52680, AT5G52700, AT5G52710, AT5G52730, AT5G52740, AT5G52750, AT5G52760, AT5G52770, AT5G52820, AT5G52840, AT5G52850,
AT5G52880, AT5G52882, AT5G52901, AT5G52940, AT5G52990, AT5G53020, AT5G53030, AT5G53080, AT5G53090, AT5G53100, AT5G53140, AT5G53144, AT5G53150, AT5G53205, AT5G53410, AT5G53420, AT5G53440, AT5G53451, AT5G53486, AT5G53500, AT5G53570, AT5G53588, AT5G53590, AT5G53600, AT5G53680,
AT5G53690, AT5G53730, AT5G53740, AT5G53750, AT5G53770, AT5G53775, AT5G53780, AT5G53790, AT5G53800, AT5G53830, AT5G53840, AT5G53880, AT5G53900, AT5G53920, AT5G53930, AT5G53960, AT5G53990, AT5G54020, AT5G54067, AT5G54090, AT5G54145, AT5G54210, AT5G54220, AT5G54240, AT5G54360,
AT5G54400, AT5G54410, AT5G54520, AT5G54531, AT5G54550, AT5G54569, AT5G54660, AT5G54661, AT5G54720, AT5G54780, AT5G54790, AT5G54865, AT5G54950, AT5G54980, AT5G55010, AT5G55100, AT5G55140, AT5G55180, AT5G55270, AT5G55380, AT5G55420, AT5G55430, AT5G55440, AT5G55508, AT5G55530,
AT5G55550, AT5G55560, AT5G55565, AT5G55580, AT5G55620, AT5G55650, AT5G55670, AT5G55770, AT5G55800, AT5G55830, AT5G55855, AT5G55856, AT5G55860, AT5G55870, AT5G55896, AT5G55900, AT5G55950, AT5G56040, AT5G56050, AT5G56070, AT5G56075, AT5G56120, AT5G56160, AT5G56200, AT5G56220,
AT5G56260, AT5G56310, AT5G56380, AT5G56430, AT5G56440, AT5G56460, AT5G56530, AT5G56544, AT5G56570, AT5G56590, AT5G56690, AT5G56730, AT5G56745, AT5G56790, AT5G56810, AT5G56830, AT5G56840, AT5G56880, AT5G56890, AT5G56910, AT5G56920, AT5G56960, AT5G56975, AT5G56990, AT5G57010,
AT5G57035, AT5G57060, AT5G57070, AT5G57080, AT5G57100, AT5G57120, AT5G57123, AT5G57126, AT5G57130, AT5G57150, AT5G57181, AT5G57210, AT5G57330, AT5G57340, AT5G57391, AT5G57400, AT5G57410, AT5G57480, AT5G57500, AT5G57510, AT5G57580, AT5G57610, AT5G57625, AT5G57655, AT5G57670,
AT5G57710, AT5G57720, AT5G57770, AT5G57790, AT5G57840, AT5G57860, AT5G57887, AT5G57910, AT5G58000, AT5G58030, AT5G58100, AT5G58110, AT5G58120, AT5G58160, AT5G58200, AT5G58280, AT5G58300, AT5G58330, AT5G58370, AT5G58375, AT5G58390, AT5G58410, AT5G58450, AT5G58495, AT5G58530,
AT5G58540, AT5G58575, AT5G58610, AT5G58640, AT5G58680, AT5G58784, AT5G58787, AT5G58880, AT5G58900, AT5G58920, AT5G58950, AT5G59000, AT5G59020, AT5G59050, AT5G59080, AT5G59100, AT5G59105, AT5G59110, AT5G59130, AT5G59210, AT5G59260, AT5G59330, AT5G59350, AT5G59360, AT5G59385,
AT5G59390, AT5G59470, AT5G59480, AT5G59540, AT5G59660, AT5G59662, AT5G59732, AT5G59740, AT5G59760, AT5G59770, AT5G59790, AT5G59830, AT5G59990, AT5G60010, AT5G60142, AT5G60160, AT5G60190, AT5G60260, AT5G60270, AT5G60370, AT5G60380, AT5G60400, AT5G60430, AT5G60460, AT5G60470,
AT5G60520, AT5G60530, AT5G60548, AT5G60553, AT5G60590, AT5G60610, AT5G60630, AT5G60650, AT5G60670, AT5G60700, AT5G60710, AT5G60730, AT5G60750, AT5G60760, AT5G60800, AT5G60820, AT5G60945, AT5G60966, AT5G60978, AT5G60980, AT5G61090, AT5G61100, AT5G61120, AT5G61190, AT5G61290,
AT5G61300, AT5G61330, AT5G61412, AT5G61470, AT5G61490, AT5G61530, AT5G61560, AT5G61570, AT5G61590, AT5G61680, AT5G61800, AT5G61890, AT5G61970, AT5G61990, AT5G61997, AT5G62030, AT5G62080, AT5G62130, AT5G62140, AT5G62150, AT5G62260, AT5G62290, AT5G62420, AT5G62460, AT5G62560,
AT5G62576, AT5G62580, AT5G62620, AT5G62623, AT5G62710, AT5G62750, AT5G62770, AT5G62780, AT5G62800, AT5G62820, AT5G62830, AT5G62865, AT5G62890, AT5G62900, AT5G62910, AT5G62950, AT5G62960, AT5G63040, AT5G63060, AT5G63087, AT5G63100, AT5G63135, AT5G63180, AT5G63190, AT5G63220,
AT5G63250, AT5G63260, AT5G63300, AT5G63410, AT5G63480, AT5G63520, AT5G63620, AT5G63680, AT5G63690, AT5G63700, AT5G63710, AT5G63905, AT5G63930, AT5G63940, AT5G63941, AT5G64030, AT5G64100, AT5G64150, AT5G64190, AT5G64220, AT5G64230, AT5G64250, AT5G64320, AT5G64341, AT5G64342,
AT5G64343, AT5G64401, AT5G64430, AT5G64460, AT5G64550, AT5G64552, AT5G64572, AT5G64600, AT5G64650, AT5G64680, AT5G64690, AT5G64710, AT5G64735, AT5G64780, AT5G64816, AT5G64830, AT5G64850, AT5G64855, AT5G64880, AT5G64950, AT5G65000, AT5G65040, AT5G65130, AT5G65170, AT5G65180,
AT5G65207, AT5G65220, AT5G65260, AT5G65274, AT5G65290, AT5G65300, AT5G65305, AT5G65320, AT5G65340, AT5G65370, AT5G65380, AT5G65440, AT5G65445, AT5G65470, AT5G65500, AT5G65575, AT5G65590, AT5G65600, AT5G65609, AT5G65660, AT5G65676, AT5G65685, AT5G65687, AT5G65760, AT5G65880,
AT5G65920, AT5G65925, AT5G65980, AT5G66050, AT5G66180, AT5G66290, AT5G66310, AT5G66340, AT5G66370, AT5G66430, AT5G66440, AT5G66455, AT5G66500, AT5G66535, AT5G66550, AT5G66560, AT5G66580, AT5G66600, AT5G66607, AT5G66650, AT5G66658, AT5G66710, AT5G66740, AT5G66770, AT5G66815,
AT5G66817, AT5G66820, AT5G66840, AT5G66900, AT5G66930, AT5G66940, AT5G66950, AT5G67000, AT5G67020, AT5G67040, AT5G67090, AT5G67120, AT5G67200, AT5G67265, AT5G67290, AT5G67340, AT5G67350, AT5G67411, AT5G67430, AT5G67460, AT5G67490, AT5G67550, AT5G67610, AT5G67630, AT5G67640,
AT7SL-1, ATARD2, ATAUX2-11, ATB BETA, ATB' DELTA, ATB' GAMMA, ATBETAFRUCT4, ATBFRUCT1, ATBRXL2, ATC, AtCaN2, AtCDC48B, AtCDC48C, ATCES1, ATCHR12, ATCHX1, ATCHX7, ATCOAE, ATCRT1, ATCS, ATCSA-1, ATCSLC08, ATCTH, ATDOF4.2, ATDUF1,
ATE1, ATE2F2, ATECP31, ATERDJ2B, ATFP8, ATG18G, ATG18H, ATG8E, ATGA2OX3, ATGP4, ATH1, ATH13, ATHB-15, ATHB13, AtHB23, ATHB54, ATHM2, ATHXK4, AtIPCS1, AtIPCS2, ATK2, ATK3, ATK4, ATK5, AtkdsA1,
ATKRS-1, ATL15, ATL2, ATL3, ATL4, ATL43, ATL4H, ATL5, ATL63, ATL8, ATL9, AtLEA4-1, ATLIG4, ATM, ATM1, ATMAK3, ATMAP65-6, ATMND1, ATMPK13, ATMS1, AtMT4a, AtMT4b, AtMYB103, ATMYC1, ATN,
ATN1, ATNTT2, ATOEP16-2, ATOZI1, ATP-PRT2, ATPK7, ATPMEPCRC, ATPMEPCRD, AtPOT1a, ATPXG2, ATR, ATR2, ATRAD17, ATRBP45C, ATRER1A, ATRER1C1, ATRPAC42, ATRX, ATRZ-1A, ATS1, ATS3, AtS40-3, ATSAC1, ATSDI1, AtSec20,
ATSERAT3;1, ATSIK, ATSK12, ATSMC2, ATSPS4F, ATSYP24, ATSYTF, ATTPPA, ATTPS6, AtVEX1, ATVPS33, ATX1, ATXR6, ATXRCC1, ATZW10, AUF1, AUG2, AUG4, AUG7, AUL1, AUR1, AUX1, AVA-P1, AVA-P2, AVA-P4,
AVP1, AXR1, AXR3, AXR4, AXS2, AZG1, AZG2, AZI1, B ALPHA, B120, B160, BAC2, BAG1, BAG2, BAM1, BAM2, BAM3, BAM4, BAN, BAP2, BARS1, BAS1, BASS2, BAT1, BAT5,
BBC1, BBD1, BBM, BBX12, BBX13, BBX14, BBX15, BBX16, BBX17, BBX18, BBX19, BBX21, BBX26, BBX28, BBX29, BBX30, BBX31, BBX8, BCA3, BCA4, BCA6, BCAT-1, BCAT4, BCAT7, BCCP2,
BCE2, BCP1, BEE1, BEE2, BEE3, BEH1, BEH3, BEL1, BEL10, BEN1, BES1, BETA-OHASE 1, BETA-OHASE 2, BETA-VPE, BFT, BG1, BG5, BGAL1, BGAL10, BGAL12, BGAL16, BGAL17, BGAL2, BGAL3, BGAL4,
BGAL5, BGAL7, BGAL8, BGAL9, BGLU10, BGLU15, BGLU16, BGLU17, BGLU19, BGLU2, BGLU22, BGLU25, BGLU28, BGLU29, BGLU31, BGLU32, BGLU33, BGLU40, BGLU41, BGLU46, BGLU6, BGLU7, BG_PPAP, bHLH071, bHLH093,
BHLH100, bHLH104, bHLH121, BHLH32, bHLH34, bHLH39, BHLH92, BI1, BIG, BIGYIN, BIK1, BIM1, BIN2, BIP1, BIP2, BKI1, BLH1, BLH11, BLH2, BLH3, BLH4, BLH5, BLH6, BLH7, BLI,
BLT, BME3, BMY3, BNQ2, BOA, BOB1, BON1, BON2, BON3, BOP1, BOP2, BOR1, BOR4, BOU, BPA1, BPC2, BPC3, BPEp, BPM1, BPM2, BPM3, BPS2, BR6OX2, BRC1, BRCA2(IV),
BRCA2B, BRCC36A, BRD4, BRG1, BRG2, BRG3, BRH1, BRI1, BRK1, BRL1, BRL2, BRL3, BRM, BRS1, BRU6, BRX, BRX-LIKE3, BRXL1, BRXL4, BS1, BSK1, BSK10, BSK2, BSK5, BSK6,
BSK7, BSK8, BSK9, BSL2, BSMT1, BST1, BT1, BT2, BT4, BTI2, BTS, BUB3.1, BUBR1, BXL1, bZIP16, bZIP19, bZIP2, bZIP23, BZIP25, BZIP27, bZIP3, bZIP4, bZIP42, bZIP43, bZIP44,
bZIP5, bZIP52, BZIP53, bZIP58, bZIP6, BZIP60, BZIP61, bZIP7, bZIP70, BZIP9, BZO1, BZO2H1, BZO2H3, BZS1, C/VIF1, C2, C4H, CA1, CA2, CAB2, CAD1, CAD3, CAD5, CAD6, CAF1,
CALS1, CalS7, CAM1, CAM4, CAM5, CAM7, CAM8, CAMBP25, CAND1, Cand7, Cand8, CAP1, CARA, CARB, CASP3, CASP5, CAT2, CAT4, CAX2, CAX3, CB5-B, CB5-C, CB5-D, CB5-E, CBF1,
CBF4, CBL, CBL1, CBL10, CBL2, CBL5, CBP20, CBR, CBSX5, CBSX6, CCB1, CCB3, CCC1, CCD7, CCD8, CcdA, CCH, CCP1, CCP2, CCP3, CCR1, CCR4, CCT1, CDC20.4, cdc2cAt,
CDC48, CDC48B, CDF1, CDF2, CDF3, CDI, CDKD1;1, CDL1, CDPK1, CDPK19, CDPK2, CDPK6, CDPK9, CDPMEK, CDS2, CDS4, CDS5, CDT1, CDT1A, CDT1B, CEF, CEL2, CEL3, CEN2, CER10,
CER3, CER7, CERK1, CES, CESA2, CESA5, CESA6, CF9, CGA1, CGL1, CGLD27, CH1, CHB3, CHI, CHIA, ChiC, CHIL, CHL-CPN10, ChlAKR, CHLI1, CHR11, CHR17, CHR34, CHR38, CHR4,
CHR5, CHX10, CHX11, CHX12, CHX14, CHX18, CHX20, CHX21, CHX24, chx28, CHX3, CHX9, CIA2, CIB1, CIB22, CIB5, cICDH, CID10, CID11, CID12, CID3, CID4, CID7, CID8, CID9,
CIL, CIP1, CIP111, CIPK12, CIPK15, CIPK17, CIPK19, CIPK2, CIPK20, CIPK21, CIPK23, CIPK25, CIPK3, CIPK4, CIPK7, CK1, CKA1, CKI1, ckl5, CKL6, ckl7, ckl8, CKS, CKS1, CKX1,
CKX3, CKX5, CKX6, CKX7, CLA1, CLC-A, CLC-C, CLC-D, CLC2, CLE1, CLE11, CLE16, CLE17, CLE18, CLE19, CLE2, CLE20, CLE21, CLE22, CLE25, CLE26, CLE27, CLE4, CLE40, CLE41,
CLE42, CLE43, CLE44, CLE45, CLE5, CLE6, CLE7, CLE8, CLE9, CLH2, CLL1, CLL2, CLO4, CLPB3, CLPB4, CLPP3, CLPR1, CLT1, CLT3, CLUB, CLV3, CM1, CM3, CML11, CML38,
CML42, CMPG1, CMPG2, CMT1, CMT2, CNBT1, CNGC1, CNGC13, CNGC14, CNGC15, CNGC18, CNGC3, CNGC5, CNGC8, CNX1, CNX5, CO, COAD, COB, COBL2, COBL7, COI1, COL2, COL4, COL5,
COL9, COP1, COP9, COPT1, COPT3, COPT4, COPT6, COR27, COR413-PM2, COR47, CORI3, COX15, COX17, CP1, CP31B, CPD, CPI1, CPK1, CPK13, CPK17, CPK18, CPK21, CPK24, CPK25, CPK28,
CPK29, CPK30, CPK32, CPK34, CPK5, CPK6, CPK7, CPL3, CPN60B, Cpn60beta2, CPR1, CPSF160, cPT5, cPT6, cPT8, cPT9, CPUORF7, CPZ, CR4, CRA1, CRC, CRD1, CRF1, CRF10, CRF11,
CRF12, CRF2, CRF3, CRF4, CRF7, CRF8, CRK, CRK1, CRK11, CRK14, CRK16, CRK18, CRK2, CRK20, CRK21, CRK24, CRK3, CRK33, CRK36, CRK38, CRK39, CRK7, CRLK1, CRLK2, CRN,
CRR2, CRR3, CRR6, CRR7, CRT1, CRT3, CRU2, CRU3, CRY1, CRY2, CRY3, CSA1, CSD1, CSD2, CSI1, CSLA02, CSLA03, CSLA10, CSLA11, CSLB06, CSLC04, CSLC12, CSLC5, CSLD2, CSLD6,
CSLE1, CSLG3, CSN5A, CSN6B, CSP3, CSR1, CST, CSTF64, CSTF77, CSY5, CT-BMY, CTEXP, CTR1, CuAO1, CUC1, CUC2, CUC3, CUL2, CUL4, CVL1, CVP2, CW14, CW9, CWINV2, CXE12,
CXE17, CXE20, CXE5, CYC1BAT, CYCA1;1, CYCA1;2, CYCA2;1, CYCA2;3, CYCA2;4, CYCA3;3, CYCA3;4, CYCB1;4, CYCB1;5, CYCB2;2, CYCB2;3, CYCB3;1, CYCD1;1, CYCD3;1, CYCD3;2, CYCD3;3, CYCD4;1, CYCD4;2, CYCD5;1, CYCD6;1, CYCH;1,
cycp3;1, CYCP3;2, CYCP4;1, CYCT1;1, CYCT1;2, CYL1, CYP38, CYP5, CYP51G1, CYP702A1, CYP702A8, CYP704B1, CYP705A1, CYP705A12, CYP705A13, CYP705A21, CYP705A24, CYP705A25, CYP705A32, CYP705A4, CYP705A5, CYP705A8, CYP706A1, CYP706A4, CYP706A5,
CYP706A6, CYP707A1, CYP707A2, CYP707A3, CYP708A2, CYP709B1, CYP71, CYP710A1, CYP710A3, CYP710A4, CYP711A1, CYP714A2, CYP715A1, CYP716A1, CYP718, CYP71A13, CYP71A15, CYP71A16, CYP71A21, CYP71A22, CYP71A23, CYP71A24, CYP71A25, CYP71A27, CYP71B12,
CYP71B13, CYP71B18, CYP71B19, CYP71B20, CYP71B21, CYP71B22, CYP71B27, CYP71B30P, CYP71B32, CYP71B35, CYP71B36, CYP71B7, CYP71B8, CYP722A1, CYP724A1, CYP72A14, CYP72A8, CYP72C1, CYP735A2, CYP76C3, CYP76C5, CYP76C6, CYP77B1, CYP78A5, CYP78A8,
CYP78A9, CYP79A3P, CYP79B2, CYP79B3, CYP79C2, CYP81D11, CYP81D2, CYP81D4, CYP81D5, CYP81F3, CYP82F1, CYP83B1, CYP84A4, CYP86A2, CYP86A4, CYP86C2, CYP87A2, CYP88A3, CYP89A2, CYP89A5, CYP90D1, CYP91A2, CYP94B3, CYP94D1, CYP94D2,
CYP96A1, CYP96A14P, CYP96A3, CYP96A5, CYP96A8, CYP96A9, CYP97A3, CYP97B3, CYP98A3, CYP98A9, CYS1, CYSC1, CYT1, CYTC-2, CYTC6A, CZF1, D-CDES, D27, D2HGDH, D6PK, D6PKL1, DA1, DABB1, DAD1, DAD2,
DAF1, DAG1, DAG2, DAN1, DAR2, DAR3, DAR6, DAR7, DAZ1, DBE1, DBP1, DBR1, DCL1, DCL2, DCL3, DCL4, DCP5-L, DD18, DDB2, DDF1, ddf2, DDI1, DEAR2, DEAR3, DECOY,
DEG14, DEG15, DEG2, DEG6, DEG8, DEK1, DEL1, DEL2, DELTA-OAT, DELTA-VPE, DER1, DFB, DFC, DFD, DFL1, DGAT3, DGD1, DGK2, DGK3, DGK4, DGK5, DGK6, DGK7, DGL, DGL1,
DGR1, DGS1, DHDPS1, DI21, DIM1B, DIN10, DIN11, DIN2, DIN9, DIR1, DIR6, DIS1, DiT1, DJ1A, DJ1F, DL1C, DL1E, DL3, DME, DML1, DML2, DML3, DMP2, DMS11, DMT2,
DOF2, DOF2.4, DOF4.4, DOF4.5, DOG1, DOGT1, DOR, DOT2, DOT5, DPA, DPA4, DPB, DPBF2, DPE2, DPL1, DPMS3, DRB2, DRB3, DRD1, DREB26, DREB2A, DREB2B, DRIP1, DRIP2, DRM3,
DRNL, DRP3A, DRP5A, DRT101, DRT102, DSEL, DTA2, DTA4, DTX35, DUF 10, DUF2, DUF6, DUF8, DUF9, DUR, DWA3, DWF1, DWF4, DXPS1, DXPS3, DXR, DYL1, E12A11, E2F3, EB1a,
EB1B, EBF1, EBF2, EBP, EBS, EBS3, ECA1, ECA2, ECA3, ECA4, ECB2, ECH2, ECHIA, ECIP1, ECS1, ECT1, ECT11, ECT2, ECT3, ECT4, ECT5, ECT7, ECT8, ECT9, EDA1,
EDA10, EDA11, EDA12, EDA14, EDA16, EDA18, EDA2, EDA21, EDA24, EDA30, EDA31, EDA32, EDA34, EDA36, EDA40, EDA5, EDA6, EDA9, EDD1, EDS16, EDS5, eEF-1Bb1, EEL, EFE, EFR,
EFS, EGL3, EHB1, EHD1, EHD2, EICBP.B, EIF2 BETA, EIF3C, EIF4A-2, EIF4A1, EIF4E, eIF6A, EIL1, EIL3, EIN2, EIN3, EIN4, EIR1, ELC-Like, ELF3, ELF4, ELF4-L2, ELF4-L3, ELF8, ELI3-2,
ELIP1, ELIP2, ELO3, emb1027, EMB1030, emb1067, EMB1080, emb1129, emb1138, emb1187, EMB1241, EMB1290, emb1379, emb1427, emb1441, EMB1444, EMB1467, emb1507, emb1579, emb1644, emb1692, emb1967, emb1974, emb1997, emb2170,
emb2171, EMB2279, EMB2296, EMB2369, emb2410, emb2411, EMB2423, emb2458, EMB25, EMB2656, EMB269, EMB2719, emb2726, EMB2729, emb2731, emb2734, emb2735, emb2742, EMB2743, emb2746, EMB2753, EMB2756, EMB2758, EMB2759, EMB2761,
EMB2763, EMB2769, EMB2770, EMB2773, EMB2785, EMB2794, EMB2795, EMB2799, EMB2816, EMB3006, EMB3011, EMB3012, EMB3105, EMB3108, EMB3113, EMB3120, EMB3123, EMB3144, EMB3147, EMB506, EMB976, EME1A, EME1B, EMF1, EMF2,
ENDO5, ENGase85A, ENGase85B, ENODL14, ENODL15, ENODL16, ENODL18, ENODL19, ENODL20, ENODL21, ENODL4, ENODL5, ENODL8, ENODL9, ENP, ENT4, ENT6, EOL1, EOL2, EP1, EP3, EPC1, EPF1, EPF2, EPR1,
EPS1, ER, ERA1, ERCC1, ERD1, ERD10, ERD2, ERD3, ERD4, ERD5, ERD6, ERD7, ERDL6, ERF-1, ERF1, ERF104, ERF12, ERF14, ERF15, ERF3, ERF38, ERF4, ERF7, ERF73, ERF8,
ERF9, ERG28, ERL1, ERL2, ERMO2, ERO2, Erv1, ESC, ESD4, ESE1, ESE2, ESE3, ESL1, ESP, ESP1, ESP3, ESR1, ETFQO, ETL1, ETO1, ETR2, ETT, EVE1, EXGT-A3, EXL2,
EXL4, EXL5, EXL7, EXO, EXO70A1, EXO70C2, EXO70D1, EXO70E1, EXO70F1, EXO70G1, EXO70H1, EXO70H4, EXO70H5, EXO70H7, EXO84B, EXP26, EXP3, EXPA1, EXPA10, EXPA13, EXPA14, EXPA15, EXPA17, EXPA19, EXPA22,
EXPA23, EXPA4, EXPA6, EXPA8, EXPA9, EXPB1, EXPB2, EXPB3, EXPB4, EXPB6, EXT12, EXT3, EXT4, EYE, F8H, FAB1, FAB1A, FAB1C, FAC1, FACT, FAD2, FAD3, FAD7, FAF1, FAF2,
FAF3, FAF4, FAH1, FAH2, FANCM, FAO3, FAP1, FAP2, FAR4, FAR5, FAR7, FAR8, FAS1, FAS2, FATB, FBA4, FBH1, FBH2, FBH3, FBH4, FBP, FBR12, FBS1, FBS3, FBS4,
FBW2, FC1, FC2, FD, FD3, FdC2, FDH, FDM1, FED A, FEI1, FER1, FER3, FES1, Fes1A, FEZ, Fh5, FH6, FH8, FHL, FHY3, FIB2, FIB4, FIM1, FIM5, FIO1,
FIP1, FIP37, FK, FKBP13, FKD1, FKF1, FLA1, FLA12, FLA13, FLA14, FLA15, FLA16, FLA17, FLA5, FLC, FLK, FLN1, FLP, FLS1, FLS3, FLS6, FMA, FMO, FMO GS-OX1, FMO GS-OX3,
FMO GS-OX4, FMO GS-OX5, FMO1, FNR2, FOA1, FOLB2, FOLB3, FOLK, FP3, FP6, FPA, FPF1, FQR1, FRA1, FRA3, FRA8, FRB1, FRD3, FRK1, FRO1, FRO4, FRO8, FRS10, FRS12, FRS3,
FRS4, FRS7, FRU, FRUCT5, FT, FTIP1, FTRA2, FTSH1, FTSH12, ftsh4, FTSZ2-1, FTSZ2-2, FUM2, FUR1, FUS3, FUS5, FUT11, FUT12, FUT2, FUT5, FWA, FZR2, FZR3, G-TMT, G1,
G18E, G2484-1, G3Pp1, G4, G6PD1, G6PD2, G6PD6, GA1, GA20OX1, GA20OX3, GA20OX5, GA2OX2, GA2OX4, GA2OX6, GA2OX7, GA2OX8, GA3OX1, GA3OX2, GA3OX3, GA3OX4, GAD3, GAD4, GAE1, GAE4, GAE5,
GAE6, GAF1, GAI, GALS1, GALS2, GALS3, GALT1, GAMT2, GAPA-2, GAPCP-1, GAS41, GASA1, GASA2, GASA3, GASA4, GASA5, GASA6, GATA1, GATA11, GATA12, GATA13, GATA14, GATA15, GATA19, GATA20,
GATA23, GATA26, GATA27, GATA3, GATA4, GATA5, GATA6, GATA7, GATA9, GATL10, GATL2, GATL3, GATL4, GATL5, GATL7, GAUT1, GAUT11, GAUT13, GAUT14, GBF2, GBF4, GBF6, GC1, GC4, GC5,
GCH, GDCH, GDI1, GDPD3, GDU1, GDU2, GDU4, GDU5, GDU6, GER3, GEX1, GF14 PHI, GGH3, GGP1, GGPS1, GGPS3, GGPS6, GGR, GGT3, GGT4, GH3.17, GH3.9, GH9A4, GH9B1, GH9B18,
GH9B6, GH9B8, GH9C2, GH9C3, GHS1, GID1A, GID1B, GID1C, GIF3, GIL1, GILT, GIS, GIS2, GL3, GLC, GlcNAc1pUT2, GLDP1, GLIP4, GLIP5, GLIP7, GLK2, GLL22, GLN1.3, GLN1;5, GLP6,
GLR1.1, GLR1.3, GLR2.2, GLR2.3, GLR2.4, GLR2.5, GLR2.6, GLR2.7, GLR2.9, GLR3.4, GLR3.5, GLR3.6, GLT1, GLTP2, GLTP3, GLU1, GLU2, GLUR2, GLX1, GLX2-1, GLX2-5, GLYI7, GLYI8, GLYR2, GMI1
